Organism: Homo sapiens
Source: Probes & Drugs

Targets (4):
- CYP2D6 (cytochrome P450 family 2 subfamily D member 6 (gene/pseudogene)): biochemical pActivity 4.85
- MEN1 (menin 1): biochemical pActivity 5.1
- CYP3A4 (cytochrome P450 family 3 subfamily A member 4): biochemical pActivity 4.5
- KMT2A (lysine methyltransferase 2A): biochemical pActivity 5.1

Compound: PD230858
